# Adrenogenital Syndrome

Organism: Homo sapiens
Source: Rat Genome Database disease ontology annotations
Evidence codes: IAGP association of genotype and phenotype

Abnormal SEX DIFFERENTIATION or congenital DISORDERS OF SEX DEVELOPMENT caused by abnormal levels of steroid hormones expressed by the GONADS or the ADRENAL GLANDS, such as in CONGENITAL ADRENAL HYPERPLASIA and ADRENAL CORTEX NEOPLASMS. Due to abnormal steroid biosynthesis, clinical features include VIRILISM in females; FEMINIZATION in males; or precocious sexual development in children.

Genes annotated directly (1):
- CYP11A1 (cytochrome P450 family 11 subfamily A member 1): IAGP from ClinVar

Further genes annotated to more specific terms (22):
- CYP17A1 (cytochrome P450 family 17 subfamily A member 1)
- IL6ST (interleukin 6 cytokine family signal transducer)
- BMPR2 (bone morphogenetic protein receptor type 2)
- H6PD (hexose-6-phosphate dehydrogenase/glucose 1-dehydrogenase)
- CYP11B1 (cytochrome P450 family 11 subfamily B member 1)
- PDE8B (phosphodiesterase 8B)
- HTR4 (5-hydroxytryptamine receptor 4)
- CYP21A2 (cytochrome P450 family 21 subfamily A member 2)
- AVPR2 (arginine vasopressin receptor 2)
- WNT4 (Wnt family member 4)
- IGFBP3 (insulin like growth factor binding protein 3)
- DCC (DCC netrin 1 receptor)
- STAR (steroidogenic acute regulatory protein)
- PRKAR1A (protein kinase cAMP-dependent type I regulatory subunit alpha)
- HSD11B1 (hydroxysteroid 11-beta dehydrogenase 1)
- POR (cytochrome p450 oxidoreductase)
- AVPR1A (arginine vasopressin receptor 1A)
- POLE (DNA polymerase epsilon, catalytic subunit)
- REN (renin)
- HSD3B2 (hydroxy-delta-5-steroid dehydrogenase, 3 beta- and steroid delta-isomerase 2)
- PPARG (peroxisome proliferator activated receptor gamma)
- IGFALS (insulin like growth factor binding protein acid labile subunit)

Identifier: DOID:9002128
Synonyms: Adrenogenital Syndromes
Parent terms: is a disorder of sexual development; is a syndrome
Child terms with annotated genes: congenital adrenal hyperplasia (17); hyperandrogenism (7)
